T-B+NK- severe combined immunodeficiency due to JAK3 deficiency
Homo sapiens, Orphanet rare diseases and associated genes

Severe combined immunodeficiency (SCID) T-B+ due to JAK3 deficiency is a form of SCID characterized by severe and recurrent infections, associated with diarrhea and failure to thrive.

Identifier: ORPHA:35078
Parent terms: is a T-B+NK- severe combined immunodeficiency; is a T-B+ severe combined immunodeficiency

Associated genes (1):
- JAK3 (Janus kinase 3): disease-causing germline mutation(s)
